Other venous embolism and thrombosis
Homo sapiens, Enrichr library PheWeb 2019

Set type: genes mapped to variants associated with a trait
Resource: http://pheweb.sph.umich.edu/

Genes (36):
HCN2 PHYKPL HDAC4 ATP1B1 BARHL2 RWDD3 FSHR GIP ADGRL2 SLC19A2 MCTP1 SEC14L1 HNRNPAB MYOM1 NME7 HS6ST2 MYOF F5 NUP50 FGF9 SURF6 HS3ST3B1 LRP11 CUL1 DOCK1
MEPE CCDC181 GABRA3 ID4 F11 GALNT15 LTF OBP2B CAND2 ZBED5 IQSEC1
